Organism: Caenorhabditis elegans
Source: Gene Ontology annotations
Aspect: molecular function
Evidence codes: IBA biological aspect of ancestor

Genes annotated directly (1):
- F13G3.6 (Glycosyltransferase 2-like domain-containing protein): enables, IBA

GO term: tRNA-queuosine(34) galactosyltransferase activity
Catalysis of the reaction: queuosine34 in tRNA + UDP-alpha-D-galactose = H+ + O-5''-beta-D-galactosylqueuosine34 in tRNATyr + UDP. Substrates include tRNA(Tyr) and tRNA(Asp).
Identifier: GO:0141125
Synonyms: tRNA queuosine(34) galactosyltransferase activity
Parent terms: is a UDP-galactosyltransferase activity; is a catalytic activity, acting on a tRNA
